Factor: ZNF600 (zinc finger protein 600) (part 2 of 2)
Species: Homo sapiens
Database: GTRD 20.06
Method: at least one ChIP-seq meta-cluster of the factor in the promoter, -1000 to +100 bp from the transcription start site

Bound genes, continued:
HSD17B11, HSD17B8, HSD52, HSPA4L, HSPA6, HSPA8, HSPB6, HSPG2, HTR3A, HTR3B, HTR5A, HTT, HTT-AS, HUS1, HVCN1, HYAL3, HYCC1, HYLS1, HYOU1, HYPK, ICMT, ICMT-DT, ID2, ID4, IDS,
IFI6, IFNLR1, IFRD1, IFT52, IFT54, IFT56, IFT70B, IFT74, IFTAP, IGDCC4, IGF2BP2, IGSF3, IGSF8, IGSF9B, IK, IKBKG, IKZF3, IL12B, IL13RA1, IL15RA, IL17RA, IL1RAP, IL21R, IL32, IL34,
IL6, IL6R, IL6ST, IL6ST-DT, ILRUN, IMMP2L, IMPA1, INAFM1, INHA, INIP, INO80, INPP4B, INPP5B, INSM2, INSYN1, INSYN2B, INTS13, INTS6, INTS6-AS1, INTS6L, IQANK1, IQCH-AS1, IQGAP2, IQSEC1, IQSEC2,
IRF4, IRF8, ISG15, ISG20, ISG20L2, ISL1, ISL1-DT, ISLR2, ISLR2-AS1, ISOC1, IST1, ITFG2-AS1, ITGA11, ITGA6, ITGAE, ITGAV, ITGB1, ITGB3BP, ITGB5, ITM2C, ITPR1, ITPR1-DT, ITPR2, ITSN1, ITSN2,
IVNS1ABP, JADE1, JAKMIP2, JAM3, JARID2, JARID2-AS1, JAZF1, JDP2, JKAMP, JMJD1C, JMY, JTB, KANK1, KANSL1, KANSL1L, KANSL2, KANTR, KAT6A, KAT6B, KAT7, KATNAL1, KATNB1, KATNIP, KBTBD11, KBTBD3,
KBTBD4, KBTBD6, KBTBD6-DT, KCNB1, KCNB2, KCNH2, KCNJ10, KCNJ2, KCNJ5, KCNK1, KCNK12, KCNK5, KCNMA1, KCNQ2, KCTD1, KCTD13, KCTD16, KCTD2, KCTD3, KCTD4, KDELR1, KDM1B, KDM4B, KDM4D, KDM5B,
KDM7A, KGD4, KHDC4, KHDRBS3, KHK, KIAA0319, KIAA0513, KIAA1217, KIAA1614, KIAA1958, KICS2, KIF11, KIF13B, KIF25, KIF2A, KIF5C, KIFAP3, KIFBP, KIFC3, KLC4, KLF10, KLF13, KLF2, KLF2-DT, KLF5,
KLHDC1, KLHDC10, KLHDC2, KLHDC8A, KLHDC8B, KLHL22, KLHL25, KLHL28, KLHL36, KLHL41, KLHL7, KLHL8, KLHL9, KLK10, KLK4, KLLN, KLRG1, KMT2A, KMT2C, KMT2D, KPNA6, KPNB1, KPNB1-DT, KRT19, KRTCAP2,
KSR1, KYAT3, L1CAM-AS1, L2HGDH, L3HYPDH, L3MBTL1, L3MBTL3, L3MBTL4, LACTB, LAMB2, LAMC1, LAMP1, LAMP3, LAMTOR5, LAMTOR5-AS1, LAPTM4A, LARP4, LARP6, LAS1L, LCN15, LCOR, LCORL, LCP1, LDB1, LDHA,
LDHBP1, LDOC1, LEMD1-DT, LENEP, LETM2, LGALS3BP, LGI4, LGMN, LGR6, LHX4, LHX6, LHX9, LIFR, LIFR-AS1, LIG3, LIG4, LIMA1, LIMCH1, LIMK2, LIMS1, LIMS2, LIN28B-AS1, LIN37, LIN52, LIN7B,
LIN9, LINC00240, LINC00303, LINC00466, LINC00467, LINC00473, LINC00629, LINC00689, LINC00869, LINC00886, LINC00957, LINC01003, LINC01010, LINC01128, LINC01132, LINC01140, LINC01145, LINC01278, LINC01366, LINC01392, LINC01411, LINC01503, LINC01508, LINC01547, LINC01562,
LINC01585, LINC01607, LINC01730, LINC01739, LINC01750, LINC01775, LINC01778, LINC01780, LINC02018, LINC02029, LINC02093, LINC02166, LINC02168, LINC02202, LINC02226, LINC02230, LINC02236, LINC02410, LINC02454, LINC02608, LINC02609, LINC02614, LINC02643, LINC02724, LINC02730,
LINC02798, LINC02831, LINC02870, LINC02893, LINC02901, LINC03016, LINC03057, LINC03126, LINC03234, LINS1, LIPT1, LITAF, LIX1L-AS1, LL0XNC01-250H12.3, LLGL2, LMAN1L, LMBR1, LMBRD2, LMF1, LMNTD1, LMNTD2, LMO4, LMTK2, LNC-LBCS, LNCMB1,
LOC100288637, LOC100419318, LOC100419928, LOC100421028, LOC100422399, LOC100506937, LOC101927495, LOC101927572, LOC101929269, LOC101929270, LOC101929494, LOC101929536, LOC102723324, LOC102723834, LOC102724087, LOC102724159, LOC105274304, LOC105370024, LOC105370947, LOC105371062, LOC105372480, LOC105373888, LOC105376060, LOC105376805, LOC107986277,
LOC124900256, LOC124900430, LOC124902453, LOC124903416, LOC124903629, LOC124903667, LOC124903931, LOC124904542, LOC124904795, LOC124905119, LOC127814295, LOC729732, LONP1, LPAR3, LPCAT4, LPGAT1, LPGAT1-AS1, LRIG3, LRIG3-DT, LRP11, LRP12, LRP3, LRRC17, LRRC2, LRRC27,
LRRC4, LRRC41, LRRC45, LRRC49, LRRC7, LRRC71, LRRC74B, LRRC8D, LRRIQ3, LRRN2, LRRTM2, LSM10, LSM11, LSM2, LSM5, LSM8, LTBP1, LTBP3, LTBP4, LUC7L, LUZP1, LYNX1, LYPD5, LYPD6, LYPD6B,
LYPLAL1, LYPLAL1-DT, LYRM9, LYSET, LZIC, LZTR1, M6PR, MACF1, MACO1, MADCAM1, MAFG, MAML3, MAN1A2, MAN2A2, MAN2B2, MANBAL, MANSC1, MAP1A, MAP1LC3B, MAP2K2, MAP2K4, MAP2K4P1, MAP2K5, MAP2K5-DT, MAP2K6,
MAP3K11, MAP3K2, MAP3K2-DT, MAP3K20, MAP3K3, MAP3K4, MAP3K6, MAP4, MAP4K3-DT, MAP7, MAP7D1, MAPDA, MAPK1, MAPK14, MAPK3, MAPK4, MAPK8, MAPK8IP2, MAPK8IP3, MAPKAPK3, MAPKBP1, MAPRE2, MARCHF9, MARCKS, MARF1,
MARK2, MARK3, MARK4, MARS2, MARVELD1, MAST2, MAST4, MAT2B, MATCAP1, MATN1, MB21D2, MBD3, MBD4, MBD6, MBTD1, MCC, MCCC1, MCCC2, MCEE, MCFD2, MCM3AP-AS1, MCM4, MCM5, MCM7, MCOLN3,
MCU, MDFIC, MDM2, ME1, MEAF6, MEAK7, MECOM, MECR, MED11, MED15, MED18, MED23, MED26, MED29, MED30, MEF2C, MEF2D, MEGF6, MEIS1, MERTK, MET, METAP1, METAP2, Metazoa_SRP, METRN,
METTL25B, METTL2B, METTL8, MFAP3, MFHAS1, MFN1, MFSD11, MGAT1, MGAT2, MGAT3, MGST3, MIA3, MIB1, MIB2, MICAL3, MICB, MICOS10, MICU3, MIEF1, MIF, MIF4GD, MIIP, MILIP, MINDY1, MINDY2,
MINDY2-DT, MIPOL1, MIR1273C, MIR1284, MIR1289-1, MIR1302-3, MIR130AHG, MIR1470, MIR153-1, MIR181B2, MIR194-1, MIR196A2, MIR3180-5, MIR3197, MIR3659HG, MIR3663HG, MIR4456, MIR4458HG, MIR4512, MIR4519, MIR4530, MIR4632, MIR4645, MIR4710, MIR4730,
MIR4742, MIR5188, MIR5700, MIR5708, MIR575, MIR648, MIR6750, MIR6775, MIR6799, MIR7155, MIR762HG, MIR9-1HG, MIR933, MIR95, MIS12, MIS18A, MITD1, MKLN1, MKNK2, MLEC, MLF2, MLH1, MLLT10, MLLT6, MMP11,
MMP16, MMP24OS, MMS19, MON1A, MON1B, MORF4L1, MORN2, MPC2, MPHOSPH10, MPHOSPH9, MPI, MPLKIP, MPND, MPP2, MPPE1, MRM3, MRPL1, MRPL30, MRPL33, MRPL4, MRPL40, MRPL41, MRPL43, MRPL51, MRPL54,
MRPS10, MRPS12, MRPS2, MRPS24, MRPS31, MRPS31P5, MRPS35, MRS2, MSANTD2, MSANTD2-AS1, MSI1, MSI2, MSL3, MSTO1, MT1F, MTA2, MTCL3, MTCP1, MTERF1, MTERF3, MTERF4, MTFR1L, MTFR2, MTG1, MTG2,
MTHFD1L, MTHFD2, MTHFD2L, MTHFSD, MTIF3, MTLN, MTMR11, MTMR3, MTPAP, MTRFR, MTUS1, MTUS2, MTX1, MUC1, MUC12-AS1, MXD1, MXI1, MXRA7, MYB, MYH9, MYL5, MYL6B, MYLK, MYO10, MYO5B,
MYO5C, MYO9A, MYOM2, MYPN, MYRIP, NAA60, NAA80, NAALADL2, NAB2, NABP1, NABP2, NACAD, NAGA, NAGK, NAGLU, NANOS3, NAPA, NAPRT, NAT9, NAV2, NAV3, NAXD, NAXE, NBN, NBPF12,
NBPF25P, NBR1, NBR2, NCALD, NCAPG2, NCKAP1, NDE1, NDEL1, NDOR1, NDRG1, NDRG4, NDST1, NDUFA2, NDUFA6, NDUFA6-DT, NDUFAB1, NDUFAF1, NDUFB5, NDUFB7, NDUFS2, NDUFS3, NECAB1, NECAB3, NECTIN1, NECTIN2,
NECTIN3, NEDD4, NEDD4L, NEFL, NEK10, NEK7, NELFA, NELFE, NEURL4, NFATC3, NFATC4, NFE2L1, NFE2L2, NFIB, NFKBIA, NFKBIB, NFKBID, NFRKB, NFU1, NHLH1, NHLRC4, NHS, NHSL1, NIPA2, NIPSNAP1,
NIT1, NKAIN1, NKD1, NKPD1, NKTR, NLGN1, NLGN2, NLN, NLRC5, NLRP14, NMB, NMD3, NME1, NME1-NME2, NMNAT1, NMT1, NMT2, NOC4L, NOCT, NOL4, NOL9, NOP2, NOTCH2NLA, NOX5, NPAS3,
NPAT, NPPB, NPR3, NPRL3, NPTX2, NQO2, NQO2-AS1, NR1H3, NR2C2, NR2F1, NR2F1-AS1, NRBP1, NRDC, NRF1, NRP1, NRSN2, NRTN, NSD2, NSG2, NSMCE2, NSMF, NSUN4, NSUN6, NT5DC3, NTAN1,
NTM, NTMT1, NTRK3, NTS, NUB1, NUBP1, NUBP2, NUBPL, NUDC, NUDCD2, NUDCD3, NUDT11, NUDT19, NUDT2, NUDT22, NUDT5, NUF2, NUFIP1, NUFIP2, NUMA1, NUP133, NUP43, NUP85, NUP93-DT, NUPR1,
NUS1, NUSAP1, NUTM2A-AS1, NVL, NXN, NXNL2, NXPH4, NXT2, NYAP1, OBI1, OBSL1, OCEL1, OCIAD2, ODAD2, ODAD3, ODC1, ODF2, ODF2L, OGA, OGT, OLFM1, ORAI3, ORC5, ORMDL2, OSBP2,
OSBPL10, OSBPL7, OSCP1, OSMR, OSTM1, OSTN, OTUB1, OTUD7A, OTULINL, OTX1, OVOL2, OXCT1, OXNAD1, P2RX2, P2RX6, P3H2, P3H2-AS1, P3H3, PAAF1, PABPN1, PACSIN1, PACSIN2, PAF1, PAFAH2, PAK1,
PAK2, PAK5, PALM3, PALMD, PAM16, PAPLN, PAQR3, PAQR4, PAQR7, PAQR9, PAQR9-AS1, PARGP1, PARN, PARP1, PARP10, PARP12, PARP3, PARP6, PARP8, PASK, PAX2, PAX9, PBX1, PBX1-AS1, PBX2,
PBX3, PCBP1-AS1, PCBP2, PCBP4, PCCB, PCDH15, PCDH8, PCDHAC2, PCDHB2, PCGF3, PCID2, PCIF1, PCLAF, PCMTD1, PCNX3, PCOLCE, PCOLCE-AS1, PCSK1N, PCSK4, PCSK7, PCTP, PCYT1A, PDCD2, PDCD4, PDE11A,
PDE2A, PDE2A-AS1, PDE4D, PDE6D, PDE7B, PDGFA, PDHA1, PDK1, PDLIM2, PDLIM7, PDP1, PDPK1, PDXDC1, PDXK, PEBP4-AS1, PEDS1, PEDS1-UBE2V1, PEG13, PELI3, PER2, PEX14, PEX3, PEX39, PFDN1, PFDN2,
PFKL, PFKM, PFN4, PGAM1, PGAP4, PGBD5, PGCKA1, PGLYRP4, PGM5P2, PHAF1, PHB1, PHC1, PHC3, PHF11, PHF12, PHF19, PHF20, PHF21A, PHLDB1, PHTF2, PHYHIP, PIAS4, PIERCE1, PIEZO1, PIF1,
PIGC, PIGH, PIGQ, PIK3CA, PIK3CA-DT, PIK3IP1, PIK3R1, PIK3R2, PIN4, PINX1, PIP4K2B, PIP5K1B, PIP5K1C, PIPOX, PISD, PITPNM1, PITPNM2, PITX1, PKD1, PKD1P6, PKDCC, PKIG, PKMYT1, PKNOX1, PKP4,
PLA2G12A, PLA2G15, PLAA, PLAAT1, PLAT, PLAUR, PLCB4, PLCG1, PLCL1, PLCXD1, PLD3, PLD5, PLEKHA5, PLEKHA6, PLEKHA8, PLEKHB2, PLEKHF2, PLEKHG1, PLEKHG3, PLEKHG5, PLEKHH1, PLEKHH2, PLEKHM1, PLEKHM3, PLEKHN1,
PLGRKT, PLIN4, PLK3, PLPP3, PLPP7, PLSCR1, PLTP, PLXDC1, PLXNA3, PLXNA4, PLXNB1, PLXNB3, PLXNC1, PLXND1, PMEL, PMP22, PMS2, PMVK, PNKP, PNMA2, PNPLA3, PNPLA6, PNPLA7, PNPO, PNRC1,
PNRC1-DT, POFUT2, POGLUT3, POLA1, POLDIP3, POLM, POLR1C, POLR2J, POLR2J3-UPK3BL2, POM121, POM121L2, POP4, POPDC3, POU2F1, POU2F2, POU3F1, POU6F2, PPA1, PPAN, PPAN-P2RY11, PPFIA1, PPFIBP2, PPHLN1, PPIB, PPIG,
PPIL6, PPM1D, PPM1H, PPM1K, PPM1K-DT, PPP1CC, PPP1R11, PPP1R12C, PPP1R13B, PPP1R13B-DT, PPP1R14B, PPP1R14B-AS1, PPP1R16A, PPP1R42, PPP1R7, PPP1R9A, PPP2CA, PPP2R2A, PPP2R2D, PPP2R3B, PPP2R3C, PPP2R5C, PPP3CB-AS1, PPP3R1, PPP4R1,
PPP4R2, PPP4R4, PPT1, PRAG1, PRAME, PRAME-AS, PRCP, PRDM10, PRDM15, PRDM2, PRDM7, PRELID3A, PREPL, PREX1, PRICKLE2, PRIMPOL, PRKAA1, PRKACB, PRKCD, PRKCE, PRKCH, PRKCSH, PRKCZ, PRKCZ-DT, PRKD3,
PRKD3-DT, PRKDC, PRKRIP1, PRODHLP, PROKR1, PRORP, PROS1, PROSER2, PROSER3, PROX1, PROX1-AS1, PRPF40A, PRPF6, PRPS1, PRR15, PRR7, PRRC2A, PRRG1, PRSS23, PRSS35, PRSS8, PRTFDC1, PRTG, PRTN3, PRUNE1,
PRXL2B, PRXL2C, PSD, PSD3, PSG4, PSMA6, PSMB4, PSMB5, PSMC2, PSMC4, PSMC5, PSMD10, PSMD14, PSMD14-DT, PSMD2, PSMD4, PSMD6, PSMD9, PSME3IP1, PSMG4, PSORS1C1, PSPH, PSTK, PTBP2, PTCH1,
PTDSS1, PTEN, PTENP1, PTGES3L, PTGES3L-AARSD1, PTGS2, PTK7, PTOV1, PTP4A1, PTP4A2, PTPA, PTPDC1, PTPN11, PTPN12, PTPN14, PTPN4, PTPN9, PTPRB, PTPRD, PTPRF, PTPRG, PTPRJ, PTPRK, PTPRU, PTPRZ1,
PTTG1, PTTG1IP, PUS10, PVRIG, PWP1, PWWP3A, PXMP4, PYGO2, QKI, QPRT, QSOX1, QTMAN, R3HDM2, R3HDM2-DT, RAB11FIP3, RAB11FIP4, RAB11FIP5, RAB29, RAB2A, RAB30, RAB30-DT, RAB3D, RAB43, RAB4A, RAB4B,
RAB5B, RAB6B, RAB7A, RABGAP1, RABGAP1L, RABIF, RABL2B, RACGAP1, RAD21L1, RAD51AP1, RAD51C, RAD52, RAD54L, RAD9B, RAI1, RAI14, RALGAPB, RALGDS, RALGPS1, RAMP1, RANBP17, RANBP2, RANBP3, RANBP3-DT, RANGAP1,
RAP1B, RAP1GAP, RAP1GAP2, RAP2C, RAP2C-AS1, RAPGEF3, RAPGEF4, RAPGEF4-AS1, RAPGEF5, RAPH1, RARA, RARG, RASAL2, RASAL2-AS1, RASL11B, RASSF1-AS1, RASSF4, RASSF7, RAVER2, RBBP5, RBBP8, RBFOX2, RBFOX3, RBIS, RBKS,
RBM12B, RBM12B-DT, RBM14, RBM14-RBM4, RBM19, RBM27, RBM27-POU4F3, RBM28, RBM3, RBM42, RBM43, RBM48, RBM8A, RBMXL1, RBPMS, RBPMS-AS1, RBX1, RC3H1, RCAN1, RCC2, RCL1, RCOR3, RDH10, RDH10-AS1, RDH11,
RDH13, RDUR, RECK, RECQL, RECQL5, REEP3, REEP6, RELA, RERE, RERG, RETREG2, RETSAT, REV1, RFC5, RFX5, RFX5-AS1, RGL2, RGMB, RGMB-AS1, RGPD8, RGS12, RGS16, RGS20, RGS3, RGS5,
RGS7, RGS8, RGS9, RHBDD3, RHBDF1, RHCE, RHOA, RHOBTB2, RHOBTB3, RHOT1, RHOU, RIBC1, RICTOR, RILP, RILPL1, RIMS1, RIMS2, RINT1, RIOX2, RMND5A, RN7SKP15, RN7SL108P, RN7SL254P, RN7SL346P, RN7SL446P,
RN7SL472P, RN7SL521P, RN7SL525P, RN7SL698P, RN7SL736P, RN7SL749P, RNA5S17, RNA5SP155, RNA5SP250, RNA5SP393, RNASEH2A, RNF103, RNF103-CHMP3, RNF11, RNF126, RNF144A, RNF145, RNF146, RNF150, RNF168, RNF181, RNF19A, RNF19B, RNF20, RNF215,
RNF216P1, RNF217, RNF31, RNF40, RNF41, RNF44, RNF6, RNF7, RNH1, RNPEP, RNPS1, RNU1-5P, RNU1-6P, RNU2-63P, RNU4ATAC, RNU5B-1, RNU6-1299P, RNU6-1309P, RNU6-554P, RNU6-856P, RNU6-920P, RNU6ATAC34P, RNU7-1, RNU7-27P, RNVU1-2,
RNVU1-4, RNY4, ROCK1, ROR1-AS1, RPA2, RPAP1, RPAP2, RPGRIP1, RPH3AL, RPL10P15, RPL15, RPL23AP82, RPL26L1, RPL26L1-AS1, RPL27, RPL27A, RPL36AL, RPL36AP48, RPL4, RPL6, RPL7, RPLP0P10, RPP25L, RPRD1A, RPS17P6,
RPS19, RPS20P28, RPS20P29, RPS25, RPS27L, RPS29P20, RPS4X, RPS6, RPS6KA1, RPS6KA3, RPS6KA5, RPS7, RPS8, RPTOR, RPUSD1, RRAS2, RRM2B, RRP12, RRP9, RRS1, RRS1-DT, RSL24D1, RSPH14, RSPH3, RSPH4A,
RSRP1, RSU1, RTEL1, RTEL1-TNFRSF6B, RTF1, RTF2, RTL6, RTL8A, RTN1, RTN4R, RUBCN, RUMY2, RUNX1T1, RXYLT1, RYR1, RYR2, S100A10, S100A11, S100A2, SACS, SAE1, SAMD4A, SAMTOR, SAP130, SAP30,
SAP30-DT, SAP30BP, SAP30L, SAR1A, SAR1B, SARDH, SARM1, SARS2, SAT2, SATB2, SAYSD1, SBK1, SBK2, SCAANT1, SCAMP1, SCAMP2, SCAMP4, SCAND3-AS1, SCCPDH, SCG2, SCG3, SCGB1D2, SCGB2B2, SCGN, SCN1B,
SCN4B, SCPEP1, SCRN2, SCTR-AS1, SCUBE1-AS1, SCYL2, SDAD1P1, SDC1, SDCCAG8, SDF2, SDF2L1, SDHAF2, SDHAP3, SEC13, SEC14L1, SEC14L2, SEC14L5, SEC16A, SEC22A, SEC22C, SEC23IP, SEC24B, SEC24C, SEC61A1, SEC61B,
SEC61G-DT, SECISBP2L, SEH1L, SELENOH, SELENON, SELENOV, SEMA3B, SEMA3C, SEMA5B, SEMA6A, SEMA7A, SENP3, SEPTIN1, SEPTIN2, SEPTIN7P9, SEPTIN8, SEPTIN9, SERHL2, SERINC4, SERINC5, SERPINE2, SERPINF1, SET, SETD5, SETD9,
SETDB1, SF3A3, SF3B5, SF3B6, SFT2D3, SFXN5, SGF29, SGO2, SGPP1, SGSM2, SGTA, SH2B2, SH2D2A, SH3BP1, SH3BP2, SH3D19, SH3GL3, SH3RF1, SHBG, SHC4, SHF, SHISA2, SHOC2, SHPK, SHROOM3,
SIKE1, SIN3A, SINHCAF, SIRAL2, SIRT2, SIRT6, SIX2, SKIC2, SKIC3, SKIC8, SKOR2, SKP2, SLC11A2, SLC13A4, SLC15A1, SLC16A1, SLC16A5, SLC17A5, SLC19A1, SLC1A3, SLC20A2, SLC22A17, SLC22A23, SLC22A5, SLC25A22,
SLC25A25, SLC25A36, SLC25A37, SLC25A39, SLC25A51, SLC27A1, SLC27A6, SLC28A2-AS1, SLC29A1, SLC2A1, SLC2A1-DT, SLC2A4, SLC2A8, SLC30A10, SLC30A4, SLC31A1, SLC35A5, SLC35D4, SLC35E4, SLC35F6, SLC36A1, SLC37A1, SLC37A3, SLC38A12, SLC38A2,
SLC38A6, SLC39A13, SLC39A14, SLC3A2, SLC41A2, SLC44A1, SLC46A1, SLC48A1, SLC4A2, SLC4A5, SLC5A4-AS1, SLC60A1, SLC61A1, SLC66A3, SLC6A1, SLC6A17, SLC6A6, SLC7A1, SLC7A2, SLC7A7, SLC9A7, SLCO4C1, SLFN5, SLK, SLTM,
SLU7, SLX9, SMAD2, SMAD3, SMAD5, SMAD6, SMAD7, SMARCA2, SMARCA4, SMARCA5, SMARCC2, SMARCD2, SMARCD3, SMC1A, SMG1P1, SMG1P3, SMG6, SMG7, SMG7-AS1, SMIM20, SMIM29, SMPD2, SMPD4, SMTN, SMTNL2,
SMURF2, SNAP47, SNAPC2, SNAPC5, SNCAIP, SND1, SNHG1, SNHG32, SNORA13, SNORA47, SNORA74C-1, SNORD10, SNORD13, SNORD25, SNORD26, SNORD48, SNORD55, SNRK, SNRNP25, SNRNP70, SNRPB2, SNRPC, SNRPD1, SNTA1, SNTB2,
SNUPN, SNX16, SNX30, SNX30-DT, SOCS3, SOCS4, SOCS7, SOD2, SOS2, SOX13, SOX2, SOX5, SOX6, SOX8, SOX9-AS1, SP8, SPACA5, SPAG1, SPAG4, SPAG9, SPART, SPATA17, SPATA20, SPATA24, SPATA4,
SPATA41, SPATS2, SPATS2L, SPCS1, SPCS3, SPECC1, SPEG, SPG11, SPG21, SPHK1, SPICE1, SPIDR, SPINK2, SPIRE1, SPOCD1, SPOCK2, SPOP, SPPL2B, SPPL3, SPR, SPRY1, SPRY2, SPRYD3, SPSB3, SPTAN1,
SPTBN4, SQSTM1, SRC, SREK1, SRFBP1, SRGAP2C, SRP19, SRP54, SRP72, SRP72P2, SRPX2, SRRM2, SRRM3, SRRT, SRSF2, SRSF3, SRSF4, SS18L2, SSB, SSBP1, SSBP4, SSH1, SSH2, SSPN, SSR3,
SSTR5, SSTR5-AS1, SSU72, SSU72-AS1, SSX2IP, ST6GALNAC2, ST8SIA1, ST8SIA2, STAG3L3, STAP2, STARD10, STAT1, STAT2, STAU2, STEAP1, STEAP2, STEAP2-AS1, STIM1, STING1, STK11, STK24, STK32B, STK32C, STK38L, STMN3,
STN1, STON1, STON1-GTF2A1L, STON2, STOX2, STRC, STRN, STT3B, STUB1, STUB1-DT, STUM, STX11, STX16, STX16-NPEPL1, STX1B, STX2, STX8, STXBP5, STXBP5-AS1, STXBP5L, SUGCT, SUGT1P1, SULT1C2, SULT6B1, SUPT5H,
SUPT6H, SURF1, SURF2, SUV39H2, SVIL, SVIP, SVOP, SYAP1, SYDE2, SYNDIG1, SYNE1, SYNE2, SYNE3-AS1, SYNGR4, SYNJ1, SYNJ2BP, SYNJ2BP-COX16, SYNM, SYNPO, SYPL1, SYT14, SYT2, SYT5, SYT6, SYTL2,
TAB2, TADA2B, TAF10, TAF15, TAF3, TAF5L, TAFA2, TAFAZZIN, TAMALIN, TANGO2, TAOK2, TARDBP, TARS2, TAS1R1, TAT-AS1, TBC1D13, TBC1D14, TBC1D17, TBC1D19, TBC1D22A, TBC1D24, TBC1D25, TBC1D30, TBC1D32, TBC1D4,
TBC1D5, TBC1D9B, TBCB, TBCD, TBCK, TBK1, TBPL1, TBXAS1, TCAM1P, TCEAL1, TCEAL9, TCF4, TCF7L1, TCF7L2, TCFL5, TCTA, TDG, TDP1, TDRD3, TDRD7, TDRKH, TDRKH-AS1, TEAD1, TECPR2, TECR,
TEDC1, TEKT1, TENM3, TENT2, TENT5A, TENT5C, TEP1, TES, TEX19, TEX22, TEX261, TFAP2A, TFB1M, TFDP1, TFDP3, TFEB, TFIP11, TFIP11-DT, TGFB2, TGFB3, TGFBI, TGFBR3, TGFBRAP1, TGIF1, TGILR,
TGM2, THADA, THAP1, THAP10, THAP11, THAP4, THBS3, THEM6, THOC3, THRB, THTPA, THUMPD2, TIAF1, TIGD1, TIMM13, TIMM22, TIMM23, TIMM44, TIMMDC1, TIPARP, TJP1, TLE1, TLE3, TLE5, TLK2,
TM2D2, TM7SF3, TM9SF2, TMBIM6, TMC4, TMC6, TMCO4, TMED10, TMED4, TMED7, TMED7-TICAM2, TMED9, TMEM106B, TMEM117, TMEM119, TMEM120A, TMEM129, TMEM130, TMEM138, TMEM141, TMEM144, TMEM145, TMEM14B, TMEM14B-DT, TMEM154,
TMEM164, TMEM165, TMEM175, TMEM18, TMEM183A, TMEM200C, TMEM201, TMEM203, TMEM205, TMEM219, TMEM221, TMEM248, TMEM253, TMEM254, TMEM256, TMEM259, TMEM266, TMEM277P, TMEM37, TMEM44, TMEM45A, TMEM52, TMEM60, TMEM62, TMEM64,
TMEM65, TMEM70, TMEM72, TMEM82, TMEM87B, TMEM8B, TMEM91, TMOD1, TMOD3, TMT1A, TMX4, TNFAIP1, TNFAIP2, TNFRSF10B, TNFRSF10C, TNFRSF19, TNFRSF1A, TNFRSF1B, TNFSF13, TNIP1, TNIP3, TNKS, TNKS2-DT, TOGARAM1, TOGARAM2,
TOLLIP, TOM1L2, TOMM20L, TOMM40, TOMM6, TOP2B, TOP3B, TOR1AIP2, TP53, TP53I11, TP53I13, TP53I3, TP53INP1, TP53RK, TP73, TPCN1, TPD52L1, TPGS1, TPM3, TPM3P9, TPP1, TPP2, TPRA1, TPRG1L, TPRKB,
TRA2B, TRABD2B, TRAF4, TRAF5, TRAFD1, TRAJ50, TRAJ7, TRAK2, TRAM2-AS1, TRAPPC4, TRAPPC8, TRAV40, TRIB3, TRIM28, TRIM29, TRIM3, TRIM33, TRIM39, TRIM44, TRIM46, TRIM5, TRIM68, TRIO, TRIP4, TRIT1,
TRMT10B, TRMT11, TRMT44, TRMT5, TRPA1, TRPC4, TRPM4, TRPM6, TRPM7, TRPT1, TRPV2, TSC22D3, TSC22D4, TSEN2, TSFM, TSGA10, TSHZ2, TSKU, TSKU-AS1, TSLIG3C, TSLP, TSPAN1, TSPAN12, TSPAN13, TSPAN14,
TSPAN17, TSR1, TTC13, TTC21A, TTC21B, TTC23, TTC28, TTC38, TTC39A, TTC39C-AS1, TTC5, TTC8, TTC9, TTC9-DT, TTI2, TTLL4, TTLL5, TTLL9, TTPAL, TUB, TUBA3FP, TUBB3, TUBB8P7, TUBE1, TUFT1,
TUSC1, TUSC2, TUT4, TVP23C, TVP23C-CDRT4, TWNK, TWSG1, TXLNB, TXNDC12, TXNDC16, TXNDC5, TXNL4A, TYK2, TYW1B, TYW3, U2SURP, UBASH3B, UBC, UBE2D3, UBE2D4, UBE2F, UBE2F-SCLY, UBE2G1, UBE2H, UBE2I,
UBE2J2, UBE2L6, UBE2Q2P12, UBE3C, UBE3D, UBE4A, UBE4B, UBFD1, UBLCP1, UBN1, UBTD1, UBXN1, UBXN7-AS1, UCK1, UCP2, UFM1, UFSP2, UGCG, ULK3, UNC13D, UNC45A, UNC5B-AS1, UNC80, UNKL, UPF1,
UQCC1, UQCC6, UQCRB, UQCRB-AS1, UQCRC2, UQCRH, URB1, URGCP, URI1, USE1, USHBP1, USP12, USP21, USP22, USP31, USP36, USP42, USP44, USP45, USP49, USP54, USP7, UST, UTP18, UVSSA,
VAPA, VASP, VAV3, VCL, VCP, VCPKMT, VEZF1, VGLL4, VILL, VLDLR, VLDLR-AS1, VOPP1, VPS26C, VPS29, VPS41, VPS53, VRK1, VSTM2B, VTN, VWA5B2, WAC, WARS2-AS1, WASH3P, WASHC2A, WASHC2C,
WASHC2FP, WBP11, WBP2NL, WDFY1, WDFY3, WDFY3-AS2, WDHD1, WDR13, WDR17, WDR26, WDR31, WDR33, WDR41, WDR43, WDR45B, WDR48, WDR53, WDR54, WDR7, WDR73, WDR81, WDR83, WDR83OS, WDR90, WDR91,
WDSUB1, WEE2-AS1, WFDC21P, WHAMM, WIF1, WIPI1, WIPI2, WIZ, WNT10A, WNT2B, WNT5A-AS1, WNT7B, WNT9B, WRAP53, WRNIP1, WWTR1, XIAP, XPO7, XRCC1, XXYLT1, XYLB, YAF2, YARS2, YBX3, YDJC,
YIF1A, YIPF6, YPEL3, YPEL4, YTHDF1, YWHAZ, YY1, YY1AP1, Y_RNA, Z82244.2, Z95114.4, Z98752.4, Z99943.1, ZBBX, ZBED4, ZBTB1, ZBTB10, ZBTB11-AS1, ZBTB14, ZBTB17, ZBTB18, ZBTB20, ZBTB3, ZBTB35, ZBTB38,
ZC3H12A, ZC3H12C, ZC3H14, ZC3H15, ZC3H18, ZCCHC14, ZCCHC2, ZCCHC24, ZCCHC7, ZDHHC1, ZDHHC16, ZDHHC18, ZDHHC1P1, ZDHHC23, ZDHHC7, ZEB2, ZEB2-AS1, ZFAND1, ZFAND3, ZFAND3-DT, ZFAND4, ZFAND6, ZFHX2, ZFHX4, ZFP36,
ZFP37, ZFP90, ZFYVE28, ZHX3, ZMIZ1, ZMIZ1-AS1, ZMYM4, ZMYND19, ZMYND8, ZNF114, ZNF121, ZNF133, ZNF138, ZNF14, ZNF175, ZNF18, ZNF181, ZNF182, ZNF19, ZNF2, ZNF20, ZNF200, ZNF202, ZNF207, ZNF213-AS1,
ZNF214, ZNF217, ZNF219, ZNF223, ZNF225, ZNF225-AS1, ZNF226, ZNF23, ZNF239, ZNF25-DT, ZNF274, ZNF280B, ZNF280C, ZNF284, ZNF286A, ZNF286B, ZNF3, ZNF30, ZNF300, ZNF302, ZNF341-AS1, ZNF345, ZNF362, ZNF365, ZNF382,
ZNF391, ZNF395, ZNF397, ZNF398, ZNF414, ZNF432, ZNF433, ZNF433-AS1, ZNF438, ZNF45, ZNF451, ZNF461, ZNF473-AS1, ZNF48, ZNF480, ZNF487, ZNF488, ZNF512, ZNF514, ZNF516, ZNF516-AS1, ZNF516-DT, ZNF518A, ZNF521, ZNF526,
ZNF543, ZNF550, ZNF552, ZNF555, ZNF565, ZNF567, ZNF569, ZNF570, ZNF581, ZNF583, ZNF596, ZNF620, ZNF641, ZNF652, ZNF664, ZNF669, ZNF682, ZNF696, ZNF697, ZNF740, ZNF747, ZNF761, ZNF767P, ZNF768, ZNF772,
ZNF774, ZNF782, ZNF783, ZNF786, ZNF790, ZNF790-AS1, ZNF792, ZNF793, ZNF793-AS1, ZNF827, ZNF850, ZNF850-DT, ZNF860, ZNF875, ZNF91, ZNHIT3, ZRSR2, ZSCAN22, ZSCAN23, ZSCAN31, ZSCAN9, ZSWIM4, ZSWIM8, ZSWIM8-AS1
